CENP-A containing nucleosome assembly
Homo sapiens, miEAA, miRPathDB GO Biological process mature

microRNAs (2):
hsa-miR-193b-3p, hsa-miR-215-5p
